# ovary primordial follicle

Organism: Mus musculus
Source: Alliance of Genome Resources curated wild-type expression
Aspect: anatomical structure

Genes expressed here (16):
- Amh (anti-Mullerian hormone): (TS28, RNA in situ) PMID:1782869
- Arid3a (AT-rich interaction domain 3A): (TS28, RNA in situ)
- Bicc1 (BicC family RNA binding protein 1): (TS28, RNA in situ) PMID:11231089
- Cyp51 (cytochrome P450, family 51): (TS27, immunohistochemistry) PMID:30420384
- Faap20 (Fanconi anemia core complex associated protein 20): (TS28, knock-in reporter) PMID:25917546
- Gtsf1 (gametocyte specific factor 1): (TS28, RNA in situ) PMID:18706558; (TS27, immunohistochemistry) PMID:18706558; 1 more
- Hormad1 (HORMA domain containing 1): (TS28, RNA in situ) PMID:15567723
- Kpna2 (karyopherin subunit alpha 2): (TS28, RNA in situ)
- Kpna3 (karyopherin subunit alpha 3): (TS28, immunohistochemistry) PMID:26399853
- Krt18 (keratin 18): (TS28, immunohistochemistry) PMID:9810706
- Krt19 (keratin 19): (TS28, immunohistochemistry) PMID:9810706
- Krt8 (keratin 8): (TS28, immunohistochemistry) PMID:9810706
- Nr5a2 (nuclear receptor subfamily 5, group A, member 2): (TS27, RNA in situ) PMID:16003771
- Padi6 (peptidyl arginine deiminase, type VI): (TS28, RNA in situ) PMID:20659469; (TS27, RNA in situ) PMID:20659469
- Sohlh2 (spermatogenesis and oogenesis specific basic helix-loop-helix 2): (TS27, RNA in situ) PMID:16765102; (TS27, immunohistochemistry) PMID:16765102; 1 more
- Tspo (translocator protein): (TS28, immunohistochemistry) PMID:24040265

Further genes annotated to more specific terms (36):
Bcas2, Bnc1, Ccm2, Dcaf12l1, Ddx4, Espl1, Foxh1, Foxl2, Foxl2os, Gata4, H1f8, Hnrnpm, Kit, Kpna1, Kpna6, Lbx2, Lhx8, Mageb4, Nlrp9b, Nr5a1, Pard6a, Pdcd10, Rac1, Ric8a, Rif1,
Smchd1, Spag1, Stat3, Sycp2l, Sycp3, Tbp, Tbpl2, Tgfbr3, Usp16, Wt1, Yap1

Identifier: EMAPA:30755
Parent terms: is a ovary follicle
Child terms with annotated genes: oocyte of primordial follicle (30); follicle cell of primordial follicle (14)
